Organism: Homo sapiens
Source: Enrichr library Orphanet Augmented 2021
Set type: genes associated with a disease
Resource: http://www.orphadata.org/

Genes (107):
- ACP3 (acid phosphatase 3)
- ADGRE2 (adhesion G protein-coupled receptor E2)
- ALOX5 (arachidonate 5-lipoxygenase)
- ALPK1 (alpha kinase 1)
- AMELX (amelogenin X-linked)
- ANKRD22 (ankyrin repeat domain 22)
- AOAH (acyloxyacyl hydrolase)
- APOBR (apolipoprotein B receptor)
- AQP9 (aquaporin 9)
- ARHGAP30 (Rho GTPase activating protein 30)
- BLNK (B cell linker)
- CARINH (colitis associated IRF1 antisense regulator of intestinal homeostasis)
- CASP10 (caspase 10)
- CATSPER2 (cation channel sperm associated 2)
- CATSPERB (catsper channel auxiliary subunit beta)
- CATSPERG (catsper channel auxiliary subunit gamma)
- CCDC125 (coiled-coil domain containing 125)
- CD163 (CD163 molecule)
- CD300E (CD300e molecule)
- CD84 (CD84 molecule)
- CFLAR (CASP8 and FADD like apoptosis regulator)
- CHRNA2 (cholinergic receptor nicotinic alpha 2 subunit)
- CIITA (class II major histocompatibility complex transactivator)
- CLEC4E (C-type lectin domain family 4 member E)
- CLEC7A (C-type lectin domain containing 7A)
- CR1 (complement C3b/C4b receptor 1 (Knops blood group))
- CSF2RA (colony stimulating factor 2 receptor subunit alpha)
- CTSH (cathepsin H)
- CTSS (cathepsin S)
- CYBB (cytochrome b-245 beta chain)
- CYP4F3 (cytochrome P450 family 4 subfamily F member 3)
- CYTH4 (cytohesin 4)
- DAPP1 (dual adaptor of phosphotyrosine and 3-phosphoinositides 1)
- DENND1C (DENN domain containing 1C)
- DENND2D (DENN domain containing 2D)
- DOCK8 (dedicator of cytokinesis 8)
- ERN1 (endoplasmic reticulum to nucleus signaling 1)
- F5 (coagulation factor V)
- FAM186A (family with sequence similarity 186 member A)
- FCGR2B (Fc gamma receptor IIb)
- FCGR2C (Fc gamma receptor IIc (gene/pseudogene))
- FCN1 (ficolin 1)
- FCRL5 (Fc receptor like 5)
- FGD2 (FYVE, RhoGEF and PH domain containing 2)
- FYB1 (FYN binding protein 1)
- GPR68 (G protein-coupled receptor 68)
- HSH2D (hematopoietic SH2 domain containing)
- IGSF6 (immunoglobulin superfamily member 6)
- IL10RA (interleukin 10 receptor subunit alpha)
- IL1R2 (interleukin 1 receptor type 2)
- IL1RN (interleukin 1 receptor antagonist)
- ITGAM (integrin subunit alpha M)
- ITGAX (integrin subunit alpha X)
- JAML (junction adhesion molecule like)
- KCNMB1 (potassium calcium-activated channel subfamily M regulatory beta subunit 1)
- KLK2 (kallikrein related peptidase 2)
- KLK3 (kallikrein related peptidase 3)
- KLK4 (kallikrein related peptidase 4)
- KLRD1 (killer cell lectin like receptor D1)
- LCP1 (lymphocyte cytosolic protein 1)
- LILRA6 (leukocyte immunoglobulin like receptor A6)
- LILRB1 (leukocyte immunoglobulin like receptor B1)
- LILRB2 (leukocyte immunoglobulin like receptor B2)
- LILRB4 (leukocyte immunoglobulin like receptor B4)
- LST1 (leukocyte specific transcript 1)
- LYZ (lysozyme)
- MAPK13 (mitogen-activated protein kinase 13)
- MCTP2 (multiple C2 and transmembrane domain containing 2)
- MEFV (MEFV innate immunity regulator, pyrin)
- MMP20 (matrix metallopeptidase 20)
- MPEG1 (macrophage expressed 1)
- MS4A14 (membrane spanning 4-domains A14)
- MS4A6A (membrane spanning 4-domains A6A)
- MX2 (MX dynamin like GTPase 2)
- MYO1F (myosin IF)
- NCF1 (neutrophil cytosolic factor 1)
- NOD2 (nucleotide binding oligomerization domain containing 2)
- NPIPB4 (nuclear pore complex interacting protein family member B4)
- ODAPH (odontogenesis associated phosphoprotein)
- PATL2 (PAT1 homolog 2)
- PIK3AP1 (phosphoinositide-3-kinase adaptor protein 1)
- PLA2G7 (phospholipase A2 group VII)
- PLEKHM1P1 (pleckstrin homology and RUN domain containing M1 pseudogene 1)
- PSD4 (pleckstrin and Sec7 domain containing 4)
- PTAFR (platelet activating factor receptor)
- PTPN6 (protein tyrosine phosphatase non-receptor type 6)
- PTPRC (protein tyrosine phosphatase receptor type C)
- RBM47 (RNA binding motif protein 47)
- REL (REL proto-oncogene, NF-kB subunit)
- SEMA4A (semaphorin 4A)
- SIGLEC10 (sialic acid binding Ig like lectin 10)
- SIGLEC9 (sialic acid binding Ig like lectin 9)
- SLAMF7 (SLAM family member 7)
- SLC11A1 (solute carrier family 11 member 1)
- SLC24A4 (solute carrier family 24 member 4)
- SLC37A2 (solute carrier family 37 member 2)
- SLFN12L (schlafen family member 12 like)
- SNX29P2 (sorting nexin 29 pseudogene 2)
- STEAP4 (STEAP4 metalloreductase)
- SYK (spleen associated tyrosine kinase)
- TAC4 (tachykinin precursor 4)
- TLR5 (toll like receptor 5)
- TLR8 (toll like receptor 8)
- TNFSF14 (TNF superfamily member 14)
- TYMP (thymidine phosphorylase)
- WDR72 (WD repeat domain 72)
- ZBP1 (Z-DNA binding protein 1)

Gene list: Hypomaturation amelogenesis imperfecta ORPHA:100033
